# PRKCH human kinase ARCHS4 coexpression

Organism: Homo sapiens
Source: Enrichr library ARCHS4 Kinases Coexp
Set type: genes whose expression correlates most with the named gene across public RNA-seq samples
Resource: http://amp.pharm.mssm.edu/archs4

Genes (299):
STAT5B, IKZF3, KLF2, DNAH1, PARVG, SELPLG, ITSN2, TAGAP, RBL2, RP11-1094M14.8, IL2RB, ZAP70, C11orf21, MYO1G, SEPTIN6, SEMA4D, GIMAP2, OSTF1, GBP5, DAZAP2, STAT6, KLF13, LCK, ARHGAP25, ARRB2,
PREX1, CSK, CTSS, CD28, SYTL3, ARHGAP27, ARHGAP30, BTN3A1, GMIP, RCSD1, TNFRSF14, UTRN, ERN1, PTK2B, SH2D1A, RASSF5, PVRIG, CCDC69, RESF1, NCKAP1L, PBXIP1, KLRD1, PARP15, NLRC5, TRAV23DV6,
ATM, LEF1, IL10RA, SORL1, GIMAP1-GIMAP5, TRABD2A, STARD5, ZNF831, IRF1, LAPTM5, TXK, WAS, SPOCK2, BCL11B, NBEAL2, LRRFIP1, SH2D2A, MCTP2, TMEM63A, AC013264.1, ETS1, DOCK8, IRF2, CD5, TRBV5-6,
TESPA1, TRAV20, DOCK11, BTN3A3, RNF149, PRKCQ, P2RY8, ATXN7, CD3E, EVI2B, S1PR5, SNRK, ATP11B, HLA-A, LCP2, CASP4, SUN2, VAV1, MOB3A, GIMAP1, ARHGEF3, GIMAP6, SP140, EVI2A, DOCK10,
PTPN22, SASH3, TAPBPL, DOK2, LRCH4, CD53, LNPEP, ARHGDIB, P2RY10, SYNE3, LAT, FYN, ITGB2, ARHGEF6, ITPKB, FCMR, RP11-686D22.10, LIMD2, TRAC, TMC8, IL17RA, MBNL1, TMC6, RUNX3, HECA,
GPRIN3, NFATC3, TRAV13-2, CARD8, JAML, RNPEPL1, PIK3CD, TRBV3-1, ARHGAP45, IKZF1, FNBP1, RNF166, FGD3, TRANK1, FYB1, THEMIS2, JAK3, ARHGEF1, IPCEF1, ICAM3, NFATC2, B2M, RAC2, EML3, CD48,
SLFN5, CORO1A, SNX20, LDLRAP1, SP100, ARHGAP15, IL2RG, RASGRP1, DENND2D, CLEC2D, UBASH3A, RASSF3, ATP2A3, NLRC3, NLRP1, EMB, ANKRD44, ADA2, PIK3R5, DEF6, CD6, STK4, RASAL3, INPP5D, TRAV38-2DV8,
PSTPIP1, CYLD, FLI1, STK38, ITGAL, WIPF1, SLFN12L, PPM1M, GPR174, TBC1D10C, TXNIP, AKNA, HIVEP2, CCDC88C, GVINP1, HLA-B, SEPTIN1, S1PR4, PTPRCAP, ADCY7, TRIM38, E2F3P1, CTD-2207O23.3, GPSM3, TNFAIP8,
SIPA1, CARD11, LIME1, TRAPPC10, ITGA4, JUNB, IL27RA, HLA-E, APBB1IP, KCNA3, ICOS, CCDC88B, SIDT1, JADE2, DENND1C, LCP1, RIPOR2, ARHGAP4, APOL6, ARID5A, TRAT1, GIMAP4, PTPN6, IL7R, SAMHD1,
GIMAP5, FAM78A, DOCK2, SYTL1, PLCB2, ARAP2, EVL, THEMIS, AOAH, CTB-133G6.1, UBA7, HCLS1, MLLT6, CFLAR, CD4, IL16, SLAMF6, CDC42SE1, GBP2, CD7, RASGRP2, SKAP1, MSN, TRBC2, TC2N,
CD8A, ARHGAP9, STK17B, RNF213, PACS1, CYTIP, SH3BP1, TAP1, BTG1, UNC13D, CYTH4, MYO1F, GSTK1, GIMAP8, PARP8, TCF7, GRK2, CASP8, MAP3K3, TRBC1, STK10, PTPRC, NKG7, PTPRJ, TRAF3IP3,
ACAP1, AKAP13, MAP3K1, CD247, ADGRE5, SSH2, LSP1, CYTH1, TRBV24-1, GRK6, INPP4A, SELL, CCND3, FMNL1, TNFAIP3, ZNF276, PIK3IP1, PSD4, PRF1, JAK1, GZMM, OGT, GIMAP7, RASA3
